Set: PMC10087102-LSA-2023-02054 TableS3.xlsx-Overlap Protein Coding UP genes-Gene Name 2
Species: Homo sapiens
Database: Enrichr library Rummagene signatures
Study: PMC10087102
Set type: gene sets mined from supplementary tables of open-access papers
Resource: https://rummagene.com/

Labelled up (307):
ACAA2 ACOT1 ACOT2 ADAM21 ADAMTS1 ADAMTSL3 ADGRE2 ADGRE5 AGBL2 AKR7A2 AKR7A3 AKR7L ANPEP AOC3 APLN ARTN ATF5 ATP8A2 AVIL B3GALT1 B3GAT1 B3GNT5 BCAR3 BORCS5 CABP1
CACNA1G CARF CARMIL3 CBR3 CCDC88C CCM2L CCN5 CD44 CD8A CDH1 CHRNB4 CHST9 CITED2 CLCN5 CLCNKA CLCNKB CLDN3 CLEC2L CNIH3 COBL COL20A1 COL26A1 CORO2B CSMD2 CTNNBIP1
CYP46A1 CYP4V2 CYRIA DEGS2 DERA DGKG DGLUCY DMRT3 DNAJC15 DNER DOCK10 DOK6 DTX4 ECH1 EGLN3 EHHADH ELMO1 ENO3 ENPP1 ENTREP1 EPB41L3 EPHA10 EPHA2 EPHA4 EPHA8
EVX2 FAAH FAM149A FAM167A FAXC FBXL14 FBXO2 FCGBP FES FEZF2 FGD4 FGFBP1 FHAD1 FMN2 FOXB1 GABBR1 GALNT10 GALNT6 GARIN1B GARRE1 GATA3 GATA6 GNAL GNG4 GPM6B
GPR101 GRIK3 GRIK5 GRIN2B GRIN2C HEATR4 HK3 HMCN2 HRH1 HSPG2 IFI44 IGF2BP2 IGSF5 IL18RAP INHA IRF2BPL ITGA11 ITGA6 KATNAL2 KAZALD1 KAZN KCND1 KCNH2 KCNIP4 KCNJ8
KCNK10 KCTD8 KEL KITLG KLKB1 KRT15 KRT18 LDB3 LDLRAD4 LGALS9 LGALS9B LGALS9C LHFPL3 LINGO1 LONRF3 LOX LOXHD1 LPP LRFN1 LRFN2 LRP10 LRP2 LRP3 LRRC75A LRRK2
LYPD1 LYSMD2 MALT1 MANSC1 MAP3K10 MAP6 MASP2 MBLAC1 MEGF11 MEGF6 MEX3C MLXIPL MMP15 MSC MSMP MTCL1 MYBPHL MYRIP NAV1 NAV2 NCKAP1L NEURL1 NHS NIPAL4 NPC1L1
NRG2 NRG3 NT5E NTF3 NTRK3 NUDT19 OR13A1 OSBPL10 OTOG OXTR PAMR1 PATJ PAX2 PAX7 PCDH7 PCP4 PCSK2 PDE1B PDE2A PDE4B PDE6G PGF PGM5 PHLPP1 PINK1
PIWIL4 PJVK PKP2 PLAAT3 PLB1 PLD5 PLEKHA2 PLEKHD1 PLXNC1 PODXL POLI POU2F3 PRR36 PRTG PSMB9 PSMD5 PSME1 PTGIS PTPRM RAB3B RARG RBFOX1 REC8 RERE RHOBTB3
RINL RND1 RUFY4 SBSN SCARA3 SCN4B SCNN1A SCUBE1 SDC1 SEL1L3 SELENON SEZ6L SH2D4B SHISA2 SLC19A3 SLC24A2 SLC25A48 SLC26A4 SLC30A3 SLC48A1 SLC6A13 SLC7A8 SLFN5 SMTNL2 SNX22
SORBS1 SOX30 SP140 SP140L SPATA20 SPTLC3 ST14 STAC3 STRA6 STUM SUSD4 SV2B SYCE2 SYT14 TAC3 TACR1 TGFB3 TMCO4 TMEM132B TMEM163 TMEM63C TMPRSS2 TNC TNFRSF10A TNFRSF10B
TNFRSF10C TNFRSF10D TNS2 TP53INP1 TP53INP2 TRABD2B TRIM58 TRNP1 TRPA1 TSPYL2 UACA UNC80 VAV1 VAX1 VDR VLDLR VSNL1 VSTM2L VWA5B2 VWF WNT3 WNT3A WNT5B WNT7A ZAR1
ZBTB7C ZCCHC2 ZDHHC19 ZNF185 ZNF385A ZNF467 ZNF608
